Organism: Homo sapiens
Source: Enrichr library Rummagene transcription factors
Set type: gene sets mined from supplementary tables of open-access papers
Resource: https://rummagene.com/

Genes (31):
- ETFDH (electron transfer flavoprotein dehydrogenase)
- SERTAD3 (SERTA domain containing 3)
- PRKCG (protein kinase C gamma)
- ALCAM (activated leukocyte cell adhesion molecule)
- IP6K1 (inositol hexakisphosphate kinase 1)
- VDAC1 (voltage dependent anion channel 1)
- KCNE2 (potassium voltage-gated channel subfamily E regulatory subunit 2)
- AURKA (aurora kinase A)
- HSPA4 (heat shock protein family A (Hsp70) member 4)
- SMC6 (structural maintenance of chromosomes 6)
- EMP1 (epithelial membrane protein 1)
- RGS16 (regulator of G protein signaling 16)
- SLC11A2 (solute carrier family 11 member 2)
- IFITM3 (interferon induced transmembrane protein 3)
- ATP2B1 (ATPase plasma membrane Ca2+ transporting 1)
- CD274 (CD274 molecule)
- REV3L (REV3 like, DNA directed polymerase zeta catalytic subunit)
- PLOD3 (procollagen-lysine,2-oxoglutarate 5-dioxygenase 3)
- SDHA (succinate dehydrogenase complex flavoprotein subunit A)
- GYS2 (glycogen synthase 2)
- CASP9 (caspase 9)
- PKIA (cAMP-dependent protein kinase inhibitor alpha)
- CYB5A (cytochrome b5 type A)
- ACOX2 (acyl-CoA oxidase 2)
- PRKCA (protein kinase C alpha)
- IGF1R (insulin like growth factor 1 receptor)
- NTRK3 (neurotrophic receptor tyrosine kinase 3)
- UPF1 (UPF1 RNA helicase and ATPase)
- IFITM1 (interferon induced transmembrane protein 1)
- PFKP (phosphofructokinase, platelet)
- TOB1 (transducer of ERBB2, 1)

Gene list: PMC8724844-bt-30-1-98-supple2.xlsx-Hallmark pathways-KLF10 KLF10
Study: PMC8724844
